Relations of Homo sapiens HOXA6 in MSigDB transcription factor motif sets, through Pathway Commons

HOXA6 has its expression controlled by EBF2; FOXA1; FOXJ1; FOXO4; GFI1; GTF3A; HAND1; HOXA9; IRF1; IRF2; MEIS1; MYOD1; NF1; OR5I1; REPIN1; SMAD4; TFAP4; ZEB1.